Disease: familial GPIHBP1 deficiency
Species: Homo sapiens
Database: Alliance of Genome Resources disease annotations
Description: A familial chylomicronemia syndrome characterized by refactory fasting hyperchylomicronemia, and elevated plasma triglyceride levels that has material basis in homozygous or compound heterozygous mutation in the GPIHBP1 gene on chromosome 8q24.3.
Identifier: DOID:0111420
Synonyms: familial glycosylphosphatidylinositol-anchored high density lipoprotein-binding protein 1 deficiency; GPIHBP1-RELATED CONDITION; hyperlipoproteinemia type 1D; hyperlipoproteinemia type ID
Parent terms: is a familial chylomicronemia syndrome; is a familial lipoprotein lipase deficiency; is a Hyperlipoproteinemias
Evidence codes: IAGP association of genotype and phenotype

Associated genes (1):
- GPIHBP1 (glycosylphosphatidylinositol anchored high density lipoprotein binding protein 1): implicated, IAGP
